Organism: Homo sapiens
Source: Probes & Drugs

Targets (44):
- BRAF (B-Raf proto-oncogene, serine/threonine kinase): biochemical pActivity 5.59
- CDC42BPA (CDC42 binding protein kinase alpha): biochemical pActivity 5.75
- CDK7 (cyclin dependent kinase 7): biochemical pActivity 5.14
- CHUK (component of inhibitor of nuclear factor kappa B kinase complex): biochemical pActivity 5.77
- CLK1 (CDC like kinase 1): biochemical pActivity 5.41
- CLK2 (CDC like kinase 2): biochemical pActivity 5.26
- CLK3 (CDC like kinase 3): biochemical pActivity 5.23
- CLK4 (CDC like kinase 4): biochemical pActivity 6.1
- CSNK2A1 (casein kinase 2 alpha 1): biochemical pActivity 5.27
- CSNK2A2 (casein kinase 2 alpha 2): biochemical pActivity 5.54
- DAPK1 (death associated protein kinase 1): biochemical pActivity 5.62
- DAPK2 (death associated protein kinase 2): biochemical pActivity 5.57
- DAPK3 (death associated protein kinase 3): biochemical pActivity 6.08
- DYRK1B (dual specificity tyrosine phosphorylation regulated kinase 1B): biochemical pActivity 5.24
- DYRK2 (dual specificity tyrosine phosphorylation regulated kinase 2): biochemical pActivity 5.39
- FLT3 (fms related receptor tyrosine kinase 3): biochemical pActivity 5.23
- HIPK1 (homeodomain interacting protein kinase 1): biochemical pActivity 5.48
- HIPK2 (homeodomain interacting protein kinase 2): biochemical pActivity 6.07
- HIPK3 (homeodomain interacting protein kinase 3): biochemical pActivity 6.51
- JAK1 (Janus kinase 1): biochemical pActivity 5.7
- LIMK2 (LIM domain kinase 2): biochemical pActivity 5.46
- MAP3K19 (mitogen-activated protein kinase kinase kinase 19): biochemical pActivity 6.03
- MAPKAP1 (MAPK associated protein 1): biochemical pActivity 7.08
- MLST8 (MTOR associated protein MLST8): biochemical pActivity 7.7; cellular pActivity 7.7
- MTOR (mechanistic target of rapamycin kinase): inhibitor; biochemical pActivity 7.52
- MYLK (myosin light chain kinase): biochemical pActivity 5.82
- PI4KB (phosphatidylinositol 4-kinase beta): biochemical pActivity 5.46
- PIK3C2A (phosphatidylinositol-4-phosphate 3-kinase catalytic subunit type 2 alpha): biochemical pActivity 6.0
- PIK3C2B (phosphatidylinositol-4-phosphate 3-kinase catalytic subunit type 2 beta): inhibitor; biochemical pActivity 8.0; cellular pActivity 8.0
- PIK3C2G (phosphatidylinositol-4-phosphate 3-kinase catalytic subunit type 2 gamma): biochemical pActivity 7.39
- PIK3C3 (phosphatidylinositol 3-kinase catalytic subunit type 3): biochemical pActivity 8.4
- PIK3CA (phosphatidylinositol-4,5-bisphosphate 3-kinase catalytic subunit alpha): inhibitor; biochemical pActivity 8.7; cellular pActivity 6.62
- PIK3CB (phosphatidylinositol-4,5-bisphosphate 3-kinase catalytic subunit beta): inhibitor; biochemical pActivity 8.52; cellular pActivity 8.52
- PIK3CD (phosphatidylinositol-4,5-bisphosphate 3-kinase catalytic subunit delta): inhibitor; biochemical pActivity 8.52
- PIK3CG (phosphatidylinositol-4,5-bisphosphate 3-kinase catalytic subunit gamma): inhibitor; biochemical pActivity 7.82; cellular pActivity 6.6
- PIK3R1 (phosphoinositide-3-kinase regulatory subunit 1): biochemical pActivity 8.36
- PIM3 (Pim-3 proto-oncogene, serine/threonine kinase): biochemical pActivity 5.3
- PIP4K2C (phosphatidylinositol-5-phosphate 4-kinase type 2 gamma): biochemical pActivity 6.21
- PRKDC (protein kinase, DNA-activated, catalytic subunit): inhibitor; biochemical pActivity 7.64
- RAF1 (Raf-1 proto-oncogene, serine/threonine kinase): biochemical pActivity 5.43
- RICTOR (RPTOR independent companion of MTOR complex 2): biochemical pActivity 7.08
- RIOK2 (RIO kinase 2): biochemical pActivity 6.11
- RPTOR (regulatory associated protein of MTOR complex 1): biochemical pActivity 7.7; cellular pActivity 7.7
- TYK2 (tyrosine kinase 2): biochemical pActivity 5.23

Compound: PI-103
